# Limited neck range of motion

Organism: Homo sapiens
Source: Human Phenotype Ontology gene annotations

Genes with this phenotype in their diseases (11):
- GABRA1 (gamma-aminobutyric acid type A receptor subunit alpha1): Dravet syndrome (ORPHA:33069, frequent)
- GABRG2 (gamma-aminobutyric acid type A receptor subunit gamma2): Dravet syndrome (ORPHA:33069, frequent)
- GDF6 (growth differentiation factor 6): Klippel-Feil syndrome 1, autosomal dominant (OMIM:118100, very frequent)
- MEOX1 (mesenchyme homeobox 1): Klippel-Feil syndrome 2, autosomal recessive (OMIM:214300)
- MYL11 (myosin light chain 11): arthrogryposis, distal, type 1C (OMIM:619110, 4/9)
- NOG (noggin): Stapes Ankylosis with Broad Thumbs and Toes (OMIM:184460, 3/6)
- PCDH19 (protocadherin 19): Dravet syndrome (ORPHA:33069, frequent)
- SCN1A (sodium voltage-gated channel alpha subunit 1): Dravet syndrome (ORPHA:33069, frequent)
- SCN1B (sodium voltage-gated channel beta subunit 1): Dravet syndrome (ORPHA:33069, frequent)
- SCN2A (sodium voltage-gated channel alpha subunit 2): Dravet syndrome (ORPHA:33069, frequent)
- SCN9A (sodium voltage-gated channel alpha subunit 9): Dravet syndrome (ORPHA:33069, frequent)

Identifier: HP:0000466
Synonyms: Limited cervical range of motion
Parent terms: is a Limitation of neck motion
